Organism: Mus musculus
Source: Mouse Genome Informatics, Mammalian Phenotype annotations of single-gene genotypes

Genes whose perturbation gives this phenotype (1):
- Smpd3 (sphingomyelin phosphodiesterase 3, neutral): Smpd3<tm1Wst>/Smpd3<tm1Wst> PMID:15764706

Phenotype: decreased circulating cortisol level
less than the normal blood concentration of the principal glucocorticoid produced by the zona fasciculata of the adrenal cortex within the adrenal gland and released in response to stress and a low level of blood glucose
Identifier: MP:0014162
Parent terms: is a abnormal circulating cortisol level
